# transforming growth factor beta receptor binding (GO:0005160)

Organism: Caenorhabditis elegans
Source: WormEnrichr library GO Molecular Function AutoRIF Predicted zscore
Set type: genes predicted for the term from their co-expression with genes already linked to it

Genes (200):
aat-5, abts-3, acy-1, acy-2, aex-3, amt-3, apa-2, arcp-1, arrd-6, atln-2, bam-2, bug-1, C03H5.6, C26D10.6, cab-1, cal-4, camt-1, ccb-1, cdka-1, cest-19, cfi-1, cha-1, che-12, ckk-1, ckr-2,
cla-1, clh-2, clip-1, cmk-1, cpna-5, ctbp-1, daf-5, dep-1, dgk-1, dgk-3, dgk-5, DH11.5, dmsr-1, dmsr-8, dop-2, dop-5, dyc-1, dyn-1, eat-4, egl-10, egl-19, egl-2, egl-8, exp-2, F10E7.9,
F20D6.8, F21D12.3, F28E10.1, F32B5.7, F33G12.6, F54E4.3, F54G2.1, fmil-1, frm-3, frm-8, gar-2, gbb-1, gbb-2, gfrl-1, glb-24, glc-3, gpa-7, gpcp-1, H01G02.3, H10E21.5, H11E01.3, hda-4, hif-1, ida-1, ilcr-1,
inx-1, jac-1, jip-1, jnk-1, jph-1, K05F1.6, K09F5.6, kcnl-1, kin-1, kvs-3, lad-2, lev-10, lgc-39, lin-14, lin-59, M02E1.1, M03C11.1, madd-2, marc-5, max-1, mec-1, mfsd-6, mgl-3, miz-1, mpz-1,
nca-2, ncx-4, nep-11, nep-21, nep-26, nhr-1, nhr-40, nlg-1, nlp-14, nlr-1, nrsn-1, nrx-1, nssp-70, olrn-1, pde-1, pde-3, pde-4, pdfr-1, pef-1, pghm-1, pitp-1, plc-1, pll-1, plx-2, prhg-1,
ptl-1, ptp-1, ptp-3, qui-1, rab-3, rbf-1, rga-6, rgs-6, rhgf-1, rpy-1, sad-1, seb-3, sem-4, shl-1, sipa-1, slo-1, sma-9, snt-4, sol-1, spc-1, srsy-2, syd-1, syg-1, T12A7.2, T13H5.1,
T28D6.4, T28D6.5, tag-180, tax-6, tbc-16, tmc-1, tom-1, tpa-1, trk-1, trp-2, twk-2, tyra-3, ubc-17, unc-1, unc-10, unc-103, unc-104, unc-13, unc-14, unc-18, unc-2, unc-31, unc-36, unc-41, unc-44,
unc-51, unc-53, unc-58, unc-64, unc-7, unc-70, unc-73, unc-77, unc-79, unc-80, unc-9, VM106R.1, W03G11.4, W05H12.1, wdfy-3, xbx-5, Y54G2A.26, Y64G10A.7, Y73F8A.5, zag-1, ZC581.9, zfh-2, ZK265.7, ZK287.1, zoo-1
